Organism: Homo sapiens
Source: KEA3, Cheng.PPI library
Content: binding partners compiled by Cheng and colleagues

Interacting proteins (70):
AKT1, UNC93B1, YTHDC2, MAPK14, PPP3CB, TIFA, HRAS, RHOT1, TAB2, ITGAM, BTK, IKBKG, MAP3K7, IL1RAP, TARDBP, PELI3, NTRK3, MYC, IQSEC1, PRKCZ, TIRAP, COQ8A, TRAF4, NLRP12, IL1R1,
BAG3, PJA1, TRAF6, CAMKK2, MYD88, SQSTM1, MAGED1, MBP, SUMO1, SIGIRR, TRIM32, HSP90AA1, TLR2, PPP2CA, STING1, PELI2, IRAK3, TAB1, TOLLIP, TLR4, PELI1, IKBKB, CUL3, CCDC47, RCAN1,
TICAM2, IRAK4, CLN3, TLR9, IRF4, SALL1, BCL10, PIN1, IRAK1BP1, TNFAIP3, SARM1, RIPK2, IRAK2, IRF7, PRKCI, CHUK, STAT3, MAPK8, FADD, TOMM70

Kinase: IRAK1 (interleukin 1 receptor associated kinase 1)
